Organism: Homo sapiens
Source: Harmonizome
Anatomical structure and cell type biomarker annotations from the HuBMAP ASCT+B tables, augmented with RNA-seq coexpression data from ARCHS4

## Brain_CT2_LRL 322
Genes: SLC5A7

## Brain_CT2_MSN 430
Genes: GABRG1, PENK

## Brain_CT2_EMSN 232
Genes: ABCA1, CHRM5, RXFP1

## Palatine tonsil_CT1_macrophage
Genes: CD14, FCGR3A, HK3, SIGLEC7, TYROBP

## Brain_CT2_DLCT6b 105
Genes: CCN2

## Brain_CT2_Splat 359
Genes: LEF1, TFAP2B

## Brain_CT2_Splat 416
Genes: DIRAS3, HMX3, ISL1

## Small intestine_CT1_myofibroblast
Genes: ACTG2, CNN1, DES, TP53I3

## Placenta_CT1_endometrial stromal cell
Genes: ANPEP, CD44, ENG, MME, THY1

## Brain_CT2_Thex 449
Genes: CASQ2, EDNRB, NTS

## Brain_CT2_CBI 301
Genes: RREB1, SCIN, SLC6A5

## Brain_CT2_CA13 119
Genes: CTXND1

## Brain_CT2_Splat 390
Genes: NRXN3, POU6F2, ZIC1

## Brain_CT2_LLC 271
Genes: ADGRG6, SFRP1

## Brain_CT2_Splat 369
Genes: LHX9, TFAP2B

## Brain_CT2_Amex 154
Genes: DCSTAMP, PTGER3

## Liver_CT1_mid zone hepatocyte
Genes: CYP2A7, CYP3A4, HAL

## Brain_CT2_ULIT 135
Genes: COL22A1

## Brain_CT2_DLCT6b 84
Genes: POSTN, SLC9C1

## Brain_CT2_Splat 412
Genes: ISL1, LEF1

## Prostate gland_CT1_club epithelia
Genes: FCGBP, PIGR, SCGB3A1

## Kidney_CT1_Parietal Epithelial Cell
Genes: ALDH1A2, CFH, CRB2, VCAM1, VIM

## Brain_CT2_Midi 436
Genes: BMPR1B, HMCN1

## Brain_CT2_Thex 451
Genes: CASQ2, CD226

## Brain_CT2_CGE 295
Genes: CRH, RXRG, VIP

## Brain_CT2_CGE 290
Genes: CHRM2, FLT1, VIP

## Small intestine_CT1_eosinophil
Genes: PTGDR2

## Placenta_CT1_amnion epithelial cell
Genes: KRT7, POU5F1, SOX2

## Brain_CT2_Splat 423
Genes: PROX1, SOX6, TSHZ2

## Small intestine_CT1_neutrophil
Genes: FCGR3B, FUT4


Collection: HuBMAP ASCT+B Augmented with RNA-seq Coexpression
